GO term: phospholipid transport
Species: Aspergillus nidulans FGSC A4
Database: Gene Ontology annotations
Description: The directed movement of phospholipids into, out of or within a cell, or between cells, by means of some agent such as a transporter or pore. Phospholipids are any lipids containing phosphoric acid as a mono- or diester.
Identifier: GO:0015914
Parent terms: is a lipid transport; is a organophosphate ester transport
Child terms with annotated genes: aminophospholipid transport (1); phospholipid translocation (9); intermembrane phospholipid transfer (2); ceramide 1-phosphate transport (1)
Aspect: biological process
Evidence codes: IBA biological aspect of ancestor; IEA electronic annotation

Genes annotated directly: involved in, IBA (7):
- mdm12 (ERMES complex subunit MDM12)
- ANIA_00485 (CRAL-TRIO domain-containing protein)
- ANIA_10983 (MSF1 domain protein)
- mdm34
- ANIA_04295 (putative mitochondrial protein sorting (Msf1))
- ANIA_03709 (CRAL-TRIO domain-containing protein)
- ANIA_06785 (CRAL-TRIO domain-containing protein)

Genes annotated directly: involved in, IEA (6):
- ANIA_01526 (ER membrane complex subunit EMC3)
- ANIA_02011 (aminophospholipid-translocating P4-type ATPase DNF3)
- ANIA_05579 (membrane morphogenesis protein VPS13)
- ANIA_06112 (aminophospholipid-translocating P4-type ATPase DRS2)
- ANIA_06614 (aminophospholipid-translocating P4-type ATPase NEO1)
- ANIA_06853 (CRAL/TRIO domain protein)

Further genes annotated to more specific terms (10):
- ANIA_10622 (uncharacterized protein)
- ANIA_05100 (CDC50/LEM3 family protein)
- mmm1 (ERMES complex subunit MMM1)
- ANIA_04997 (SEC14 family lipid-binding protein)
- ANIA_00144 (protein nrc2)
- ANIA_02477 (anoctamin family protein)
- ANIA_03147 (GLTP domain-containing protein)
- ANIA_08257 (scramblase family protein)
- ANIA_07165 (anoctamin family protein)
- atg9
